Organism: Homo sapiens
Source: miEAA, GO Annotations indirect mature

microRNAs (147):
hsa-miR-4741, hsa-miR-654-3p, hsa-miR-18b-5p, hsa-miR-124-3p, hsa-miR-2682-5p, hsa-miR-4295, hsa-miR-218-5p, hsa-miR-6511a-5p, hsa-miR-6849-3p, hsa-miR-1288-5p, hsa-miR-4675, hsa-miR-8084, hsa-miR-6165, hsa-miR-1238-5p, hsa-miR-374c-3p, hsa-miR-4473, hsa-miR-222-3p, hsa-miR-29a-3p, hsa-miR-6893-5p, hsa-miR-7155-5p, hsa-miR-1587, hsa-miR-4492, hsa-miR-4794, hsa-miR-520f-3p, hsa-miR-302c-3p,
hsa-miR-374c-5p, hsa-miR-137-3p, hsa-miR-512-3p, hsa-miR-374a-5p, hsa-miR-6510-5p, hsa-miR-454-3p, hsa-miR-5693, hsa-miR-4765, hsa-miR-6825-5p, hsa-miR-548av-5p, hsa-miR-1295b-3p, hsa-miR-3142, hsa-miR-6869-5p, hsa-miR-519b-3p, hsa-miR-1231, hsa-miR-200b-3p, hsa-miR-132-3p, hsa-miR-3616-5p, hsa-miR-27a-3p, hsa-miR-1236-5p, hsa-miR-769-3p, hsa-miR-301b-3p, hsa-miR-6759-5p, hsa-miR-6796-5p, hsa-miR-19a-3p,
hsa-miR-6790-5p, hsa-miR-25-3p, hsa-miR-519c-3p, hsa-miR-762, hsa-miR-3620-5p, hsa-miR-4656, hsa-miR-4690-5p, hsa-miR-4667-5p, hsa-miR-4322, hsa-miR-21-5p, hsa-miR-148a-3p, hsa-miR-519a-3p, hsa-miR-548k, hsa-miR-151a-3p, hsa-miR-23a-3p, hsa-miR-1266-5p, hsa-miR-573, hsa-miR-361-5p, hsa-miR-4786-5p, hsa-miR-367-3p, hsa-miR-5100, hsa-miR-2392, hsa-miR-26b-5p, hsa-miR-8089, hsa-miR-4764-5p,
hsa-miR-655-3p, hsa-miR-363-3p, hsa-miR-200c-3p, hsa-miR-5692c, hsa-miR-369-3p, hsa-miR-221-3p, hsa-miR-873-5p, hsa-miR-4700-5p, hsa-miR-4296, hsa-miR-4482-3p, hsa-miR-3934-3p, hsa-miR-5692b, hsa-miR-18a-5p, hsa-miR-211-3p, hsa-miR-24-3p, hsa-miR-6854-5p, hsa-miR-181a-5p, hsa-miR-3165, hsa-miR-92a-3p, hsa-miR-6829-5p, hsa-miR-449c-5p, hsa-miR-93-3p, hsa-miR-429, hsa-miR-19b-3p, hsa-miR-6808-5p,
hsa-miR-130b-3p, hsa-miR-7703, hsa-miR-92b-3p, hsa-miR-4284, hsa-miR-4758-5p, hsa-miR-122-5p, hsa-miR-8054, hsa-miR-34b-5p, hsa-miR-6762-3p, hsa-miR-6499-5p, hsa-miR-301a-3p, hsa-miR-548n, hsa-miR-4793-3p, hsa-miR-187-5p, hsa-miR-4498, hsa-miR-581, hsa-miR-4270, hsa-miR-1245b-5p, hsa-miR-548v, hsa-miR-6768-3p, hsa-miR-3134, hsa-miR-1910-3p, hsa-miR-4518, hsa-miR-664a-5p, hsa-miR-3666,
hsa-miR-637, hsa-miR-3121-3p, hsa-miR-374b-5p, hsa-miR-5001-5p, hsa-miR-4325, hsa-miR-196a-5p, hsa-miR-633, hsa-miR-4658, hsa-miR-4265, hsa-miR-6788-3p, hsa-miR-6804-5p, hsa-miR-940, hsa-miR-130a-3p, hsa-miR-6089, hsa-miR-4441, hsa-miR-7159-3p, hsa-miR-24-2-5p, hsa-miR-4795-5p, hsa-miR-6754-5p, hsa-miR-32-5p, hsa-miR-6807-5p, hsa-miR-1-3p

microRNA set: microtubule end (GO:1990752)
